Organism: Homo sapiens
Source: Enrichr library Rummagene kinases
Set type: gene sets mined from supplementary tables of open-access papers
Resource: https://rummagene.com/

Genes (187):
ADGRE2, COLGALT1, TMEM161A, ELL, URI1, RAB3A, SIN3B, MAP1S, SLC35E1, ZNF595, ZNF679, BORCS8-MEF2B, FAM32A, OR7A17, POP4, UBA52, CYP4F3, PGLS, NCAN, CCNE1, F2RL3, IFI30, ZNF99, TM6SF2, SUGP2,
PGPEP1, COMP, WIZ, UQCRFS1P1, CCDC124, PRKACA, DDX49, UPF1, LPAR2, SUGP1, BST2, MAST3, OR7C1, JUND, SMIM7, PDE4C, KLF2, FKBP8, IQCN, EPHX3, ZNF735, PLVAP, NOTCH3, SYDE1, REX1BD,
OR10H2, LSM4, CALR3, DDX39A, ZNF486, TMEM38A, FCHO1, OR7A2P, MED26, DPY19L3, GATAD2A, OR1I1, TSHZ3, ASF1B, CYP4F12, ZNF722, INSL3, TSSK6, ZNF880, BABAM1, NR2C2AP, KXD1, GIPC1, VSTM2B, NXNL1,
AKAP8L, HSH2D, HAPLN4, MRPL34, ZNF726, AKAP8, ARRDC2, YJEFN3, PKN1, ZNF490, ZNF208, HACL2, NR2F6, UNC13A, ZNF91, CERS1, ISYNA1, KLHL26, ABHD8, KRABD5, ZNF493, PBX4, CYP4F22, ZNF117, KCNN1,
NDUFB7, ZNF506, ANKRD27, OR10H5, ZNF732, MYO9B, OR10H3, IL12RB1, OR10H1, ZNF729, CRLF1, ANO8, MAU2, PLEKHF1, RASAL3, ZNF716, OR10H4, ANKLE1, ARMC6, MEF2B, OR7C2, B3GNT3, NUDT19, GDF1, TMEM221,
PGLYRP2, BRD4, PTGER1, TDRD12, GDF15, ZNF536, MPV17L2, HOMER3, ATP13A1, SLC27A1, USHBP1, RFXANK, NDUFA13, NWD1, AP1M1, ADGRL1, ZNF107, DDA1, LRRC25, RPL18A, RGS9BP, OR7A10, DNAJB1, CASP14, ADGRE5,
UQCRFS1, TPM4, CILP2, BORCS8, CIB3, ZNF507, USE1, RAB8A, FAAP24, CEP89, JAK3, OCEL1, GMIP, SLC7A9, TECR, GTPBP3, HAUS8, ZNF600, MVB12A, ZNF728, PDCD5, COPE, ZNF718, CHERP, SLC1A6,
SLC25A42, ZNF90, ZNF708, TMEM59L, CYP4F2, SSBP4, EPS15L1, CYP4F11, PIK3R2, NIBAN3, SLC5A5, CRTC1

Gene list: PMC5189935-pmed.1002201.s013.xlsx-HR HER2- Deletion-19P12 ERBB2
Study: PMC5189935
